# hereditary sensory and autonomic neuropathy type 1A

Organism: Homo sapiens
Source: Rat Genome Database disease ontology annotations
Evidence codes: IAGP association of genotype and phenotype

A hereditary sensory and autonomic neuropathy type 1 characterized by onset of sensorimotor axonal neuropathy in the first or second decades of life that has material basis in heterozygous mutation in the SPTLC1 gene on chromosome 9q22.

Genes annotated directly (1):
- SPTLC1 (serine palmitoyltransferase long chain base subunit 1): IAGP from ClinVar; IAGP from OMIM; IAGP from ClinVar PMID:11242114; 5 more

Identifier: DOID:0070152
Synonyms: hereditary sensory and autonomic neuropathy, type IA; hereditary sensory and autonomic neuropathy type IA, severe; hereditary sensory and autonomic neuropathy type I, severe; hereditary sensory neuropathy type 1A; hereditary sensory neuropathy type IA; hereditary sensory radicular neuropathy, autosomal dominant, type 1A
Parent terms: is a hereditary sensory and autonomic neuropathy type 1
